Organism: Mus musculus
Source: MSigDB 2026.2.Mm, Mammalian Phenotype Ontology

Members (34):
Aifm1, Bag6, Casp12, Casp6, Ccl2, Dffa, Faf1, Fmc1, Gpr37, Grin1, Grm2, Jun, Maob, Mapk10, Mapk8ip1, Mutyh, Nos1, Parp1, Pla2g4a, Plg, Ppp1r9b, Ptgs2, Rasd1, Slc6a3, Snca,
Sncg, Spp1, Srr, Stat1, Surf1, Tmem175, Tnfrsf1a, Tnfrsf1b, Trpc5

Gene set: MP_DECREASED_SUSCEPTIBILITY_TO_NEURONAL_EXCITOTOXICITY
less than normal amount of neuronal cell death following exposure to a neurotoxic compound, such as kainate-induced neuronal cell death mediated via a glutamate excitotoxic process
Exact source: MP:0008236
